# maturation of SSU-rRNA

Organism: Bos taurus
Source: Gene Ontology annotations
Aspect: biological process
Evidence codes: IBA biological aspect of ancestor; IEA electronic annotation; ISS sequence or structural similarity

Any process involved in the maturation of a precursor Small SubUnit (SSU) ribosomal RNA (rRNA) molecule into a mature SSU-rRNA molecule.

Genes annotated directly (5):
- DDX52 (DExD-box helicase 52): involved in, IEA; IBA
- NOL11 (nucleolar protein 11): involved in, IEA; ISS; IBA
- RIOK1 (RIO kinase 1): involved in, IBA; IEA
- RIOK2 (RIO kinase 2): involved in, IBA; IEA
- UTP4 (UTP4 small subunit processome component): involved in, IEA

Genes annotated directly: involved in, IBA (10):
- NOB1 (NIN1 (RPN12) binding protein 1 homolog)
- RPS28 (ribosomal protein S28)
- WDR3 (WD repeat domain 3)
- LOC107132243 (U6 snRNA-associated Sm-like protein LSm6)
- RPS19 (ribosomal protein S19)
- RIOK3 (RIO kinase 3)
- SNU13 (small nuclear ribonucleoprotein 13)
- E1BHA5
- SRFBP1 (serum response factor binding protein 1)
- TRMT112 (tRNA methyltransferase activator subunit 11-2)

Further genes annotated to more specific terms (35):
- A0A3Q1LZ14
- A0A3Q1MB96
- ABT1 (activator of basal transcription 1)
- BMS1 (BMS1 ribosome biogenesis factor)
- DCAF13 (DDB1 and CUL4 associated factor 13)
- DHX37 (DEAH-box helicase 37)
- E1BAT6
- E1BGR6
- F1MUM6
- FCF1 (FCF1 rRNA-processing protein)
- HEATR1 (HEAT repeat containing 1)
- KRI1 (KRI1 homolog)
- NAT10 (N-acetyltransferase 10)
- NGDN (neuroguidin)
- NOC4L (nucleolar complex associated 4 homolog)
- NOL10 (nucleolar protein 10)
- PDCD11 (programmed cell death 11)
- POP1 (POP1 homolog, ribonuclease P/MRP subunit)
- PWP2 (PWP2 small subunit processome component)
- RCL1 (RNA terminal phosphate cyclase like 1)
- RPP40 (ribonuclease P/MRP subunit p40)
- RPS13 (ribosomal protein S13)
- RPS16 (ribosomal protein S16)
- RPS21 (ribosomal protein S21)
- RRP36 (ribosomal RNA processing 36)
- RRS1 (ribosome biogenesis regulator 1 homolog)
- SLX9 (SLX9 ribosome biogenesis factor)
- TBL3 (transducin beta like 3)
- TSR1 (TSR1 ribosome maturation factor)
- TSR2 (TSR2 ribosome maturation factor)
- UTP20 (UTP20 small subunit processome component)
- UTP23 (UTP23 small subunit processome component)
- UTP3 (UTP3 small subunit processome component)
- UTP6 (UTP6 small subunit processome component)
- WDR43 (WD repeat domain 43)

Identifier: GO:0030490
Synonyms: SSU-rRNA maturation
Parent terms: is a rRNA processing; part of ribosomal small subunit biogenesis
Child terms with annotated genes: maturation of SSU-rRNA from tricistronic rRNA transcript (SSU-rRNA, 5.8S rRNA, LSU-rRNA) (35); rRNA acetylation involved in maturation of SSU-rRNA (1)
